RMI1 (Homo sapiens): relations recorded in MSigDB transcription factor motif sets

RMI1 has its expression controlled by ETS1; ETS2; GATA1; LEF1; MAZ; PAX4; POU2F1; SMAD4; SP1; STAT1.